Organism: Danio rerio
Source: Gene Ontology annotations
Aspect: biological process
Evidence codes: IBA biological aspect of ancestor

Genes annotated directly (2):
- mvb12a (multivesicular body subunit 12A): involved in, IBA
- mvb12bb (multivesicular body subunit 12Bb): involved in, IBA

Further genes annotated to more specific terms (1):
vps37ba

GO term: viral budding
A viral process by which enveloped viruses acquire a host-derived membrane enriched in viral proteins to form their external envelope. The process starts when nucleocapsids, assembled or in the process of being built, induce formation of a membrane curvature in the host plasma or organelle membrane and wrap up in the forming bud. The process ends when the bud is eventually pinched off by membrane scission to release the enveloped particle into the lumenal or extracellular space.
Identifier: GO:0046755
Parent terms: is a viral process; part of virion assembly
Child terms with annotated genes: viral budding via host ESCRT complex (1)
